Organism: Drosophila melanogaster
Source: GTRD 18.06
Method: at least one ChIP-seq meta-cluster of the factor in the promoter, -1000 to +100 bp from the transcription start site

Bound genes (203):
AhcyL1 AIMP1 Alg3 alphaCOP amon Art3 asRNA:CR11538 asRNA:CR43467 asRNA:CR44512 asRNA:CR44653 asRNA:CR45928 Atf3 ATPsynB Boot Bre1 CenG1A CG10413 CG11180 CG11444 CG11964 CG12194 CG12299 CG12643 CG1275 CG12848
CG13390 CG13919 CG13921 CG14100 CG14762 CG15120 CG1607 CG17294 CG17328 CG17778 CG17896 CG18011 CG18549 CG1888 CG2921 CG2993 CG3009 CG30122 CG3104 CG31650 CG31789 CG32115 CG32221 CG33169 CG33170
CG3337 CG33792 CG33995 CG3626 CG3894 CG42360 CG42361 CG44000 CG44001 CG4586 CG4707 CG6966 CG7148 CG7656 CG7737 CG7745 CG8079 CG8353 CG8360 CG8372 CG9175 CG9399 CheA56a Chro Coq7
Cyp6u1 DEF8 Den1 dgo dmt DnaJ-1 Drp1 E23 eIF2Bbeta eIF6 Elp5 EMC4 Ero1L FAM21 FBgn0058178 Fkbp14 for Fpps Gapdh2 GatA GlcT Gpat4 Gprk2 heix hpo
Hrs Hsp27 Ilk InR jagn Jarid2 jub lncRNA:CR31044 lncRNA:CR31840 lncRNA:CR42794 lncRNA:CR44366 lncRNA:CR44759 lncRNA:CR44895 lncRNA:CR45643 Mad mats MED10 MED6 Mfe2 Mgat1 mir-303 mir-4981 mir-982 mldr mlt
moody mri mRpL41 mRpS10 mRpS11 mRpS23 mtsh muskelin Naa80 Nacalpha Nelf-A Nop56 Nopp140 Ns1 Nup37 org-1 P5cr PAN2 Pc PDCD-5 Pex19 ph-p Pi3K68D Pkc98E PNPase
prage Prosbeta1 Prosbeta5 Ptpmeg2 Rab26 rdgC Reph RhoGAP71E Ripalpha RpL17 RpL23A RpL7 Rpn10 RpS21 RpS27 Rpt4 Rrp42 Rtf1 Sec8 Setd3 sgll Slu7 snoRNA:Me28S-A982a snoRNA:Me28S-G3255a snoRNA:Or-aca5
snoRNA:Psi28S-1232 snoRNA:Psi28S-2949 sowah Sox14 sp3 Sry-delta Ssl1 strat Syx7 tank Toll-7 Top3beta TRAM trbd trc Trmt112 tRNA:Trp-CCA-2-2 Trp1 Uch-L5 Ufsp1 Ugalt Uhg4 UQCR-C2 Vang Vha16-5
wuho yki yps

Factor: CG4617 (uncharacterized protein)
